# scale primordium

Organism: Danio rerio
Source: Alliance of Genome Resources curated wild-type expression
Aspect: zebrafish anatomy

A portion of tissue that gives rise to the scale.  At the  initial stages the primordium  is composed of an accumulation of fibroblast below the basil epidermis.   As the primordium develops the epidermis over the fibroblast alters: the basal epidermal cells become cuboidal and narrow, the collagen matrix remodels and the hemidesmosomes disappear.

Genes expressed here (3):
- twist3 (twist3): (Larval:Days 21-29, RNA in situ) PMID:33994357
- fgfr1a (fibroblast growth factor receptor 1a): (Juvenile:Days 30-44, RNA in situ) PMID:19733072
- twist2 (twist2): (Larval:Days 21-29, RNA in situ) PMID:33994357

Identifier: ZFA:0001704
Synonyms: scale primordia 
Parent terms: is a anatomical entity; is a portion of tissue; part of dermis
